# memories

Organism: Homo sapiens
Source: Harmonizome dataset GeneRIF Biological Term Annotations
Set type: biological term
Association: gene-biological term associations from literature-supported statements describing functions of genes
Measurement: association by literature curation

Genes (7):
FAAH NR3C1 COMT CHRNA5 SLC6A4 PRKACA BDNF
